Organism: Homo sapiens
Source: ChEA3 tissue library, urinary
Content: genes co-expressed with the factor in samples of this tissue

Co-expressed genes (300):
DDAH2, TMEM178A, ZNF467, ELFN1, HOXD4, CCDC92, MAGEH1, SPOCK2, NDN, ITM2C, VASN, DNALI1, ING4, VPS28, GAL3ST3, PALM, C22orf31, NR2F2, WT1, SLC22A17, TERF2IP, KLHL14, BCAM, VPS37D, EMX2,
SMTNL2, HNF1B, HOXC10, TRIM8, LYPD1, RAB11B, CRIP2, SPSB3, QPRT, PAX2, TCEA2, ARL3, ZNF362, NUDT16L1, DACT2, GLIS2, MAFB, NKAIN4, RBP1, CDKN1C, HOXB2, C1QTNF12, SEPTIN6, MAP6, HOXD3,
BIN1, IRF2BPL, ARGLU1, EMID1, RCBTB2, HOXA3, LHX1, EFEMP2, TRABD2B, SOST, CRB2, SSBP3, TCEAL2, CTSF, CLDN3, CLTA, SLC48A1, CIRSR, FOXC2, KBTBD11, RTF1, CADM1, EVA1B, RTL8C, HOXB8,
SRP14, ALKBH7, CFAP46, RIPPLY1, TNNI1, NREP, NHERF2, CCS, HOXB5, ZDHHC1, ZSCAN18, LBH, HOXB6, INTS15, SEMA3B, CCDC198, SMO, RAB34, COL9A1, TSG101, CADM4, DNAJC4, BORCS7, PNKD, NINL,
SALL1, FAM171A1, NR2F1, HOXD8, GPX7, TSC22D1, SYF2, ATP6V0C, ZBED3, IDH2, CUX1, HIP1R, EID1, KLC4, WBP4, TSPOAP1, SCAND1, HOXD9, METTL9, AIF1L, CTDSP1, GABARAPL2, REC8, SERF2, CTDSPL,
CAMK2N1, SPCS2, CPAMD8, SMAD7, HOXA7, MSRB2, RTL5, TAGLN3, CORO2B, NPHS2, HOXA5, BSCL2, CFAP90, GPRC5B, CLSTN3, USP51, PTMS, IRX1, CPXM1, RASSF7, ZSCAN1, LDOC1, TMBIM4, NCALD, RASSF10,
EMX1, SLC2A11, AC009336.19, HOXD1, XPA, NDFIP1, ID2, UBXN6, RIMBP2, GINM1, MAP1LC3A, CASKIN2, TSHZ1, COL26A1, DNAJC1, GPC3, CYS1, IRX2, CLIC5, KCNIP1, PCDHB5, LRRC75B, C1QTNF3, FKBP2, GRIK5,
JUND, CA10, TMEM205, IL11RA, FGF23, SEC62, CFDP1, IFT88, ITM2B, UPF3A, TRPT1, SMIM19, FBXO17, SDR39U1, SHISA3, IFT74, KLHDC2, LIM2, OBSL1, ID4, ARHGEF40, PRPF40B, SLC39A13, SAT2, ARHGAP24,
DACH1, ATP6V1G1, TSPAN9, CCDC160, CLDN19, ZNF618, PTP4A3, SLITRK4, MPHOSPH8, PTPRN2, UBXN1, ZBTB46, IP6K2, MT-ND1, IER2, NUAK2, LLGL2, KIF12, NDUFA6, VAMP2, SDC2, PDK2, NOP53, PHF1, NEUROD1,
BDH2, LAMP5, DYNC2I1, SYNDIG1, WDR13, NPHS1, PCDHGC3, PIGQ, CXCL12, CETN2, CACFD1, PDE6B, TOB2, TCF21, NOL4L, SIGIRR, TPPP3, RP11-40A7.2, KNDC1, RAB2A, PCGF2, RTKN, KCTD1, NDUFA5, PPP2CB,
NPEPL1, PAX8, ARL8A, HDAC6, BBS1, BCL7A, ID3, TNFSF12, IQCK, ST8SIA2, NRXN2, SIX5, DNMT3A, FCGRT, PMM1, NPR1, NOVA1, MED19, FITM1, IFITM3, TMED1, HBD, PRR35, KMT5B, COA3,
BMPR1B, TRIL, TSPAN12, LRRIQ1, AKAP17A, MXD4, POU3F3, BEX1, SPPL2B, KCNJ3, CLDN10, RSPO1, ARNT2, CES5AP1, DOC2B, TRAPPC6A, BMERB1, MPC2, NTRK2, PFDN5, ZNF821, LHFPL3, PKDCC, GNAS, RAMP2

Transcription factor: CXXC5 (CXXC finger protein 5)
